Gene list: inner CP in dorsomedial parietal cortex (area 7m)
Species: Homo sapiens
Database: Harmonizome dataset Allen Brain Atlas Prenatal Human Brain Tissue Gene Expression Profiles
Set type: tissue
Association: gene-tissue associations by differential expression of gene across tissues
Measurement: gene expression by microarray

High expression (937):
CD300E, POLR3E, RNF187, ADAMTSL3, AKR7A2P1, LOC100129321, POU2AF2, SEMG2, BACH2, NUCB1, GLB1L3, CFAP46, ZBED4, DEGS1, KLHL26, OR8K5, WAC-AS1, PRDM7, OR4C11, FBXW10, FHL2, ADAMTS7P3, TGM6, NAGPA, LYSMD1,
ZNF597, RPS6KL1, SIAH2, PRR35, ANKRD23, TRIB1, MCEMP1, TNNI1, BTD, ZSCAN12P1, ZPBP2, ZNF81, DNM3, CBS, RUSC1, SPMAP2, TBC1D26, TTLL12, KYNU, SERPINE3, LINC02873, LINC02870, PTK7, CEL, RPUSD3,
OR52N5, ARHGAP35, NOVA2, IER5L, MS4A13, MYH13, LTB4R, OR8A1, ACTN3, VSTM5, ZFYVE9, SEMA4A, PRAME, TMEM50A, LOC727983, RASSF1, GAS2L1, TBP, C3orf36, AADAC, ZNF689, NEIL1, IL5RA, ZSCAN1, LINC00598,
OR1L4, OR8U3, ATG13, ZSCAN4, RABEP2, EXOSC6, TNIP1, GPR50, ARHGEF2, BRSK1, SNX11, JOSD2, SCD5, KLHL3, CCDC149, CIROZ, DOHH, EXO5, FAM50B, ACTN2, MOB2, LOC100288315, PRSS54, CDRT4, SSBP2,
BAIAP2-DT, LPAR2, MYC, GC, SERPINB10, LINC00305, KLHL32, RRM2, PCSK7, SPATC1L, MOGS, CACFD1, NAT9, CLVS2, NOL7, LINC00242, LMBR1L, CEP85, NT5C2, ZNF780A, LINC03040, SLX9P1, HRH2, RRN3P1, DOK3,
CACNG5, PRRT3, MAPK11, PHF1, C1orf185, OR10Q1, IGSF23, MAN1B1, CATSPERE, DCHS2, AIMP2, KAT8, LOC642943, NELFA, TGM3, LOC554174, OGFOD1, TRIM46, TP73, SLC28A3, NLRP11, ALAD, GPR156, GDF3, PALM,
NYAP2, SIGLEC12, NCAM1-AS1, RASL10A, POP1, TRPC5, SATB1, MYL4, CLIP2, PGLYRP2, FUT7, IFNLR1, RUBCN, MAPK14, ATAD3B, JAG2, PTDSS2, OR10G9, ATP1A3, GPD1L, UVRAG, MAGI2, TOR1A, DUOX1, KDM4B,
ZNHIT2, HSD17B3, SNUPN, SLC26A8, OR8K1, ERICH1, TSSK3, CDC14C, DAZAP2, RMC1, ANAPC5, DUSP28, SYDE2, PTPN2, LINC00896, ADAMTS7, BLMH, DPY19L3, MATN1-AS1, PNPLA5, CELA3A, SOBP, IL36RN, CIART, KAZN,
MGLL, CTSF, C20orf203, SLC35F2, CRISPLD2, DIRAS1, SEC14L5, ESS2, MANSC1, GRXCR1, ACAP3, CBARP, HJV, FAM170A, BAIAP2, SERPINI1, MYLIP, ZKSCAN3, PTDSS1, LOC100130700, TBCD, MRPS11, RUNX1T1, ESPNL, USP20,
CES1, ODF4, CD1A, TTF1, CST7, MCOLN1, TTC9C, UNC45B, MAGEC2, PRR23A, AANAT, RTN4RL1, GAS7, OR6C75, PHACTR1, ETV5, NCOA5, INTS5, NRAP, LGALS8, LPL, ADGRF4, PQBP1, TIMM50, QTRT1,
RNF38, TSKU, MOK, FAM174B, SRSF10, DAZAP1, LAMB2P1, PTPA, CEP104, ARMC7, C6orf15, C7orf57, EZHIP, VAV2, JMJD1C, INKA1, KIR2DL1, NOB1, SPRR2D, FBN3, MTHFR, CHAT, LOC283788, CD2, DEFB124,
LAGE3, TTC9B, ATF4, TBCCD1, ADAT1, IPCEF1, SLC10A2, SMR3B, RPH3AL, HOXD8, GPR25, NPC1, MBD1, DORIP1, OR2G6, LOC100129616, POLR3A, LEP, LOC100129852, GPR19, LMNTD2, CCDC124, BBC3, TMEM11, NANOGNB,
LOC283588, TAFAZZIN, SNTN, RAB41, FRK, PCARE, SLC1A7, YRDC, HGS, ERF, INHBA, ZNF843, TRIM77, E4F1, CYTIP, NTHL1, CHN2, GORASP1, TMEM69, PIAS4, LINC01096, FMC1, SSU72L6, AFAP1, PAPPA2,
PSME3, INAFM1, SPACA1, HECTD3, TRPV6, ATP1A1, SOX12, APBB3, FCER2, FBXW10B, PRELID3A, PADI6, PGD, OSBPL10, GPR173, TAF7, WHR1, PRODH, ZFP14, ANKH, CYB5D1, SNX32, PAX1, FEM1A, CSF2RB,
PAQR7, ANO4, OSTN, SH2D7, PSMB5, ZFAND2B, ATG4B, ACP3, CLPSL2, DNASE1L2, ST7, RASGRP4, PDAP1, GAS2L1P2, RRN3P3, SYT6, OR2T2, YY2, TMEM138, KCNK7, SULT4A1, CCDC12, D2HGDH, MRPS2, TRMT1,
LOC100287590, KRT34, NMT2, RNF25, CABLES2, FKBP4, OR6C76, TTLL10, SPATA31F3, ZNF574, LDAF1, C11orf71, ERN2, PLXNA4, PM20D1, NALCN, AFF3, GUCY2D, NDUFB11, DYRK1A, PPP1R10, TEC, LRRC27, DCST1, IGSF21,
USP26, MYO1D, IGHG4, RB1, PAFAH1B3, TTTY7, LINC00543, MAP10, ARMC6, FOXD2-AS1, MRPS27, LASP1, TP53I11, EFR3B, GFRA4, LYG2, METRNL, WNT9A, VMA12, EFNA5, ARID1A, MAB21L2, TMEM167B, SERPINB9P1, MRM3,
OR51G1, ACSM3, H3Y1, CRELD1, AXIN2, PSD, CLPTM1L, DRC4, CASTOR3P, OR4K2, PRKACA, LOC79160, FAABTP, FZR1, PITPNM2, DHPS, PWP1, SAMD8, EIF2B2, GNB1L, ITPK1, LRWD1, TXK, WASF1, BMS1P2,
CDKL5, DEFB136, PI4KA, ACKR4, GGA2, FHIP1B, RAPGEFL1, UBE2QL1, SLC61A1, SLC9A2, CDH16, TEX10, LOC645195, SLIT1, NR6A1, SLN, KIRREL2, DOK5, SRD5A2, FEZ1, SPSB3, PES1, DEFB128, GAL3ST3, TSEN2,
CYP3A43, RNF144A, COMMD7, MRTFA, SARS2, GAS2L2, KMT2B, GTF2IP1, SUGP2, ZGRF1, SEC31A, CCDC144NL, SLC25A40, LBX2, SPANXN4, CAPN14, MGC16025, PASK, MPG, SLC17A3, SLC35B1, OTOR, DDX4, NOP16, RANBP9,
MAP2K7, SRRM4, PVR, LOC440180, LOC440434, CTAGE15, KIF5A, CPVL, ADAMTSL4, WDR54, PSMD9, RXRB, CCDC166, RPL13AP17, TOP3B, LARP6, STX19, ADAT3, ABCA12, ZNF277, IRX6, ANKRD39, CCDC86, SERPINA11, FBXO31,
KRT4, KATNAL1, AADACL4, FRMPD4, PNPLA2, HSD17B7, LOXHD1, OR10J3, RSAD1, MUCL1, DBNDD1, OR10A6, SNIP1, OR3A2, EVI5L, CDK19, ATP1A4, MARCHF4, RABL2B, DUSP18, RBM45, SNX16, IL22RA2, TLE4, CPNE1,
PNO1, PCDHB9, ICA1L, HCRT, GAPDH, LRFN4, KLF7, CCDC185, ITGA3, PRMT2, SS18L1, FAR2P1, KLF6, ACTR1A, CDC42SE1, LMO7, RNF41, POP7, LGSN, KRTAP9-3, NR5A1, PPEF1, OXA1L, C4orf36, DLGAP4,
CD47, UGGT1, ISG20L2, P2RX1, TLE3, SLC75A1, PAK2, GRIK5, KRT79, OSBPL6, AKAP8L, NR2C2AP, ALPI, WDR74, TINAG, TCN1, CD8A, FLRT2, MIF4GD, RETREG3, ADAM23, TMEM121, AXDND1, MED22, CLN3,
PDCD2, ANXA9, ABHD16B, CSH1, CHPF2, ACTL6B, FAM161B, NUDT19, THEMIS2, TLX1NB, STMN1, LINC00482, AGAP1, LOC646513, COLCA1, NEO1, CACNA1F, SSU72, DLK2, LRRC45, CLUH, HSD17B7P2, SLC38A7, HPS1, AMDHD2,
OR2K2, CLRN2, TOLLIP, PRPS2, ZFYVE19, PER1, SLC5A5, NAP1L4, WARS1, PLA2G6, CCKBR, SRGAP2C, POM121L8P, MTMR14, EXOSC5, PLA2G15, LRRC74B, N4BP1, FLJ21408, TMEM44, LOC100418883, UXS1, KCNMB4, MSL3, GLYR1,
ST8SIA2, SLX9, EIF3D, SUN5, ARL4D, YIPF3, ADM2, RPUSD4, FPR3, GABRR1, NHLRC1, METAP1, ZNF589, SPTBN2, MAFK, FABP3, ITPA, CRISP1, FARS2, APH1A, PCDHB18P, TCTN2, SH2B1, SSMEM1, ENDOG,
ZNF497, ABHD6, LYPD6B, BRPF3, FASTKD3, RABGGTA, TMEM240, BRD9, FDXACB1, CSKMT, GAA, SIRAL1, TMEM203, HSPB8, PDCD2L, PHACTR3, HNF1A-AS1, CSK, RAD54L2, RAC1, TMPRSS13, OR51B5, COMMD2, ARFGAP1, DOLPP1,
EXTL3, MAD2L1BP, PPP2R1A, CREB3, RPAP1, OR8G1, PPP2R2D, LOC100132319, RASGEF1C, ITPR1, KAT14, SERPINB13, POTEI, GJC1, COLEC10, RPP21, TBC1D20, RAB4B, SIK1, INTS11, JPH1, PCDHGC3, NAAA, RPL23AP64, DDX49,
NOP56P2, KCTD21, DENR, TERF2, SSBP3, ATP2A1, TNIK, KLHL14, KCNK9, POU6F1, PEX5L, YARS1, DCAF10, TCP11L1, CELSR2, CLCNKA, UTP14A, CIZ1, CSNK2A2, METTL3, MMAA, RBM46, LINC00921, ARPC5, KCNQ5,
ZNF585B, VPS53, TRAPPC3, MAJIN, RNPEP, FASTKD5, MFSD6, ZNF282, PORCN, ZER1, GRIK3, PBX4, SLC71A1, COL23A1, THAP7, SLFN12L, PPIA, SIRPG, ZNF573, ARHGEF16, KRT31, CCT3, LMTK3, RNF34, HOXB6,
LDB2, MRPL44, CDIPT, AVP, MIA3, SLC25A51, ARMC12, PPID, OR1F1, HMGB4, GRP, CYP2E1, SLC26A1, ACTR3B, AGAP3, RNPS1, LOC728100, MRPS23, PELI2, SLC24A2, TAS2R7, ALAS1, GET4, NUDT3, NUP42,
ARHGAP6, POLE, CXCL17, LOC51145, GPAT4, CHST12, PTPRK, OR2T1, AP4M1, OR52H1, MPP3, TRIM31, BPHL, SHF, MTX1, EML1, SDHB, SLC35C1, LDB1, NCBP2AS2, TAS2R14, CYLC2, RANGAP1, ATP2C2, CTF1,
GNLY, DHRS1, NFIX, ICOSLG, HEATR1, GK2, TMEM121B, ACTL8, HEXA-AS1, GRM3, PXMP4, ZNF766, ANKZF1, CTAG2, CCDC61, SRGAP1, NLGN3, KATNB1, RRM2B, OR8U9, CNP, USP6NL, DDX23, BCL2, CTU1,
WDR27, KYAT1, AP4B1, CALM3, CYSLTR2, AKAP13, LOC284837, RPL7L1, OR8D2, ZNF668, PIP4K2A, CFAP184, NPY6RP, PYCR3, TOR2A, TMCO6, VAX2, TTLL1, NOL12, RMND5B, TAP2, BUD31, MC1R, KCNN2, LINC00442,
ZNF428, NTM, SLC30A10, BFSP2, SLC4A11, CNOT3, LOC728739, SMDT1, DCAF8L1, SPATA32, UBL7, KIFC3, SPPL3, LOC642661, DAP, DLG3, ZNF142, STRIP1, THOP1, CACNA1A, PCDH11X, VIPAS39, B4GALT7, NRL, CAP2,
KRT33B, MAP2K6, STARD5, LYPLA2, FBXO47, REXO4, CNTN4, PIANP, ELL, HCP5B, ZNF471, HTR2B, PLEKHM1, EXD3, TCF25, ECD, OR6M1, RALGDS, MACO1, OSBPL2, TMEM198B, ZKSCAN4, RPRM, CLCN6, SFXN3,
ZP2, ISLR2, ILF3-DT, MARK3, TAF5, ISM2, VPS33B, SNAPC2, LRRC8E, SERBP1, TUBBP6, MARCKSL1

Low expression (646):
IFI44, GCNT2, BLM, KCNA5, KDSR, WNT5A, SETD9, DCAF12L2, PLCH1, ROBO3, FAM120A, COL8A2, MATN2, ENOSF1, ITPR2, PLCG2, RIN2, GAS2, IFI44L, SNX2, ITGB5, ERBB2, MORC4, SMAD6, PPP1R3C,
PLOD2, SLC35G2, DCUN1D4, GYPE, HLA-DRA, DNAJC21, CNMD, SMA4, BEND7, TPD52L1, CXCL12, TREM2, PPP1R3B, BUB1, POLR2M, RAB37, SYTL5, HBG1, PROX1, ZFAND4, VAV3, NRIP3, SLFN11, TBL1X, CALB2,
CYP2J2, SUCLG2, SUMF1, CLCN5, PLP1, CLCN3, PLEKHG1, ADAMTS5, CCDC25, SLC7A7, KCTD9P6, HBBP1, SLC25A37, ACAP2, CRYZ, USP40, GAB1, TMTC2, SPART, RAD51, LRRC39, RCN1, LINC00472, MYOF, TYW3,
PPIC, HHAT, ANP32E, SLC15A3, TMEM45A, TCF19, CD247, MAOA, CARD9, RCCD1, IKBIP, SAMD13, BMPR1B, PAIP2B, PIMREG, ECM2, RLN1, SNTG1, MYO1B, EVI2A, IRAK3, BAG2, ZCCHC24, TEK, C3AR1,
TMEM18, RBMS2, ANXA3, PSRC1, PTX3, MYL5, LAMP2, TXNRD3, JAG1, SIRPA, PTGER4, LINC00937, CPEB1, TTC7A, PDLIM5, TWSG1, PDZRN4, LMCD1, EAF2, LRP4, SKAP2, IGSF11, LOC150519, PABIR2, STAT1,
ITGB1, GAREM2, SPIDR, NMNAT1, SYNM, EYA2, MCM3, CPAMD8, EEF1E1, RBBP8, MTARC2, LGALS3, CNTLN, TMEM154, ACADL, OXTR, AXL, SYTL4, LOC729305, DRC8, BHLHE40, SOX2-OT, DEXI, INPP5D, OAS3,
COQ5, DSE, SPMIP4, RASSF4, LAMP5, INSIG2, PAM, MESD, DDAH1, EYA1, SWI5, NES, CCNJL, FAM107A, DOCK11, NPEPL1, PTPRG, EEPD1, JDP2, ELAVL1, LPAR1, CHEK2P2, FGGY, USHBP1, ARHGAP42,
SOX2, NCBP2, CALHM3, ANKRD6, SERPINB1, CARD8, RUNX1, POLR3B, GYG1, IL6R, TLR4, CDCA3, ZNF568, ITGA6, HBM, FUBP3, WARS2, DARS1, FAM20B, VGLL3, ZIC4, ANXA5, FGFR3, MNDA, LURAP1L,
HSPA14, HDX, RFTN2, ZEB1, CPQ, STEAP1B, PPP1R3D, PWWP3B, BTG2, SEM1, ZNF22-AS1, MFSD1, CEP70, ERG, MAGT1, CEPT1, GGTLC1, CELSR1, ELFN1, SLC1A3, CLGN, ABTB2, SPTY2D1, RBPMS2, TMEM263,
CCDC110, RIPK1, DNASE1L3, RALGAPB, LEPROT, DZIP1, SLC2A1, CYP4V2, LRRIQ1, BARX1, PCGF5, PABPC1L, GXYLT1, FOXO1, NFE2L2, SLC6A12, MAP3K5, PRDM16, FBLN7, MTM1, ALDH7A1, ZNF267, PCCB, RGS10, PMS2,
TMEM100, GFAP, FBXL7, CASP10, RNASE6, ZNF106, LPCAT2, CENPM, KIF18A, PROS1, URI1, IFIT2, SEPSECS, ATP1A2, ANP32BP1, IL17RA, HBG2, EMILIN2, CCDC191, STIL, FBLN5, ENTREP1, NUDT15, PALLD, MPDZ,
GIMAP4, NDUFAF8, KRR1, SEPHS1, RAB13, HBE1, L3HYPDH, CHST6, NMI, SPAG16, ADAM28, PLA2G7, VPS13A, LINC00687, PLA2G1B, SEPTIN2, NOL3, SFRP2, BIRC5, FYB1, PNP, STOX2, CD59, ROM1, E2F2,
MYL6, PLAAT2, ATG10, MREG, SHFL, MGMT, TBC1D32, LTBP1, AOPEP, ANGPTL2, TSPAN12, CCDC152, GLIS3, PGM2, TMEM243, CDC6, SIPA1, FAH, CYBRD1, ZBTB8OSP1, DHRS4L1, OLFM4, IMMP1L, S100PBP, RAMP1,
DNAJC24, RNF144B, CREB3L2, CTSV, PPP1R42, SCYL3, GRIP2, DOCK1, MIS18BP1, MICA, CNN2, PLXNC1, PLPP2, SELENBP1, CALD1, SMC6, EMP1, RDH10, FNDC3B, SFRP4, UBE2N, DHRS4, TYMS, SPRY1, SLC30A5,
PDGFB, EML4, RHBDD1, INKA2, POC1A, UACA, MIR99AHG, FREM2, CYB561A3, SLC9A9, SAT1, MMP19, ARHGEF6, PTN, LPAR6, MICB, MAEL, HEPH, CTNNB1, SMARCA5, IL17RB, ZW10, ZIC1, ZNF618, VASP,
CTSH, HSPA2, NFKBIZ, ARHGAP18, BCHE, TMEM123, PURA, WDR55, TSC22D4, SENP2, KIF26B, LRIG1, TNFRSF11B, MFSD11, ZNF608, DENND1B, KLRC1, GINS2, TPGS2, DHRS3, LMO1, MIGA1, PLEKHA4, LST1, ERAP1,
PRRC2C, SH3RF1, FLRT3, MDM4, DENND5A, C1QTNF3, FAM111A, PGAM2, IFI27L1, RHOQ, HLA-DPB1, IGFBP4, EPCIP, FGD5, EPB41L2, BDH2, AGTRAP, S100A11, LEPR, HCG4, MYLK4, ADORA2B, CA2, SCX, SMAD5,
ESCO2, NEXN, VAT1L, ATAD2, CKS1BP6, MYCBP, EGR1, PPIL4, LPIN1, SLC2A4RG, DHX32, HEG1, P2RX4, GDAP1, ATP2B4, SPTLC3, RACGAP1, SZRD1, TMCC3, STAG1, ZNF396, TBC1D12, TPST1, DCAF8L2, LMO2,
CREBL2, LOC643387, PIAS2, FYCO1, NOP58, CNOT11, ACOT13, UBAP1L, TBL1Y, ABI1, RRM2, IQGAP1, EPHB3, CHODL, LINC00515, GYPB, PTTG3P, ZFX, KIF11, LINC00471, AGMAT, TTPAL, HBB, WEE1, SPRTN,
SUOX, LOC100131294, TCEAL9, ARL4A, SFMBT1, CRISPLD1, TRAF3IP2, USP53, AGT, MUSTN1, RAB7B, PCOLCE2, STK32A, FSTL1, HMGN5, UPP1, NEK7, TMEM164, TLR1, ZNF536, CCT6B, TKTL1, CD44, SOX1, PAMR1,
PPBPP2, PSMA4, KNTC1, SYTL2, ZFHX4-AS1, ARMCX3, BNIP2, OXNAD1, CMYA5, TLCD1, LUZP1, RFWD3, AK3, IFIT1, MMD2, CCDC121, ATP7B, HMGB2, FILIP1L, FGF2, CHDH, AMPD3, CBX5, HPS5, ARID5B,
KCNMB2, LOC124685, SERTAD4-AS1, PRDM16-DT, MSRB3, FZD5, ALAS2, MAPK10, TMEM237, FCGR1BP, DEPP1, GJB2, DACH1, NNAT, DTX3L, TRIB2, PAG1, EIF2D, TCIM, CEBPD, ATL2, OR13C8, GTSE1, ETFDH, IRF5,
CMTM5, FAM222A, RGS3, ESPL1, NDUFS4, VWA5A, CKS2, LTBR, NAGS, TANGO6, CMTM7, ASF1B, KRT1, BUB1B, CHD1L, PNRC2, PALS1, TGIF1, CDK6, MT1M, PTTG1IP, RAPGEF4, FCGR1A, SEC23IP, THNSL2,
PPCDC, BTBD7, FZD10, PDK3, PIP5K1B, UBD, SNX13, OSTCP1, DIPK2A, TRPS1, KLF12, MSH2, HHIP-AS1, KCNG2, PDIA5, YES1, B2M, HCLS1, ANP32B, ENPP1, FKBP14, MAPKAPK3, STX11, PTTG2, EXO1,
CEBPZ, ID4, KDM7A-DT, GEM, SYT17, CDCA7, CCNE1, HBD, INPP4B, ARHGAP29, SCIN, LRCOL1, PCDH20, ZBTB20, TACC1, IGFBP5, HLA-DMA, LIPA, RFTN1, FBN2, ARL17B, DISC1, GAS2L3, PBXIP1, TMEM217,
PEG10, LAMA1, IGSF10, SEMA5B, SLC1A2, TMEM174, TMEM132C, ALDH3B2, ORAI3, PHGDH, GRIK1, ANGPT1, MTRF1, RAC2, C4orf33, NBN, DLGAP5, TCFL5, IRAG1, METTL14, MEIS3P1
